Prolonged PR Interval MP:0003896
Mus musculus, Enrichr library MGI Mammalian Phenotype Level 4 2024

Set type: genes associated with a phenotype
Resource: http://www.informatics.jax.org/

Genes (34):
Cacna1d Cbl Dmpk Egfr Emd Eml4 Epha3 Eral1 Eya3 Gja1 Gja5 Gsk3b Hadhb Ighmbp2 Il2ra Kcnq1 Lamp2 Lemd2 Lmna Mir208a Nkx2-5 Pigq Rbm20 Scn5a Shmt2
Snca Srsf5 Syne1 Synpo2 Tbx5 Tmco5a Usp53 Vegfb Xirp2
